spore germination: absent
Saccharomyces cerevisiae S288C, Saccharomyces Genome Database phenotype annotations

The production of viable cells arising from sexual spores.

Genes whose perturbation gives this phenotype (11):
- AYR1 (acylglycerone-phosphate reductase): null, classical genetics PMID:10617610
- GAL2 (galactose permease GAL2): unspecified, classical genetics, acetate or galactose medium plus respiratory inhibitors anti PMID:3536869
- HOP1 (Hop1p): null, classical genetics PMID:18329363
- NUP133 (Nup133p): null, classical genetics, permissive temperature (30°C), spores are able to germinate at 15 deg C PMID:10375630
- PAC10 (tubulin-binding prefolding complex subunit PAC10): null, homozygous diploid PMID:9463374
- PFY1 (profilin): null, classical genetics PMID:3072473
- RAD50 (MRX complex DNA-binding subunit): reduction of function, classical genetics PMID:4606119
- SEC27 (coatomer subunit beta'): null, classical genetics PMID:7929113
- TOM22 (Tom22p): null, classical genetics, inability to germinate often results in a deletion mutant generated by sporulation being scored as i PMID:10519552
- UME6 (DNA-binding transcriptional regulator UME6): null, homozygous diploid PMID:21059190
- VPS13 (membrane morphogenesis protein VPS13): reduction of function, classical genetics PMID:31943017
